gout
Rattus norvegicus, Rat Genome Database disease ontology annotations

An arthritis that has material basis in uric acid crystal deposits located in joint.

Identifier: DOID:13189
Synonyms: articular gout; Gouts
Parent terms: is a purine-pyrimidine metabolic disorder; is a arthritis; is a Crystal Arthropathies
Child terms with annotated genes: autosomal dominant tubulointerstitial kidney disease 1 (1); HRPT-related hyperuricemia (2); Gouty Arthritis (4)
Evidence codes: IMP mutant phenotype; ISO sequence orthology

Genes annotated directly (19):
- A1cf (APOBEC1 complementation factor): ISO PMID:28252667; ISO PMID:28679452
- Abcg2 (ATP binding cassette subfamily G member 2): ISO from ClinVar; ISO from OMIM; ISO from CTD PMID:21821808 | susceptibility, ISO PMID:19506252
- Adrb3 (adrenoceptor beta 3): ISO PMID:21285172
- Aldh16a1 (aldehyde dehydrogenase 16 family, member A1): ISO from CTD PMID:21983786
- Alpk1 (alpha-kinase 1): ISO from CTD PMID:27542954
- Cd14 (CD14 molecule): ISO from CTD PMID:26462562
- Hp (haptoglobin): ISO PMID:7281841
- Il1b (interleukin 1 beta): ISO from CTD PMID:26462562
- Il1rn (interleukin 1 receptor antagonist): ISO from CTD PMID:18403674
- Il33 (interleukin 33): ISO PMID:30863362
- Pkd1 (polycystin 1, transient receptor potential channel interacting): ISO from ClinVar PMID:17574468
- Prps1 (phosphoribosyl pyrophosphate synthetase 1): ISO PMID:8253776
- Slc17a3 (solute carrier family 17 member 3): ISO from ClinVar; ISO from OMIM
- Slc2a9 (solute carrier family 2 member 9): ISO from CTD PMID:18327256
- Slc34a3 (solute carrier family 34 member 3): ISO from ClinVar PMID:16358214
- Tgfb1 (transforming growth factor, beta 1): ISO from CTD PMID:36850003
- Trpa1 (transient receptor potential cation channel, subfamily A, member 1): treatment, IMP PMID:24780252
- Umod (uromodulin): ISO from ClinVar PMID:25741868
- Xdh (xanthine dehydrogenase): ISO from CTD PMID:29071757

Further genes annotated to more specific terms (5):
Hprt1, Mmp2, Mmp3, Mmp9, Pomc
